Organism: Homo sapiens
Source: ChEA3 tissue library, liver
Content: genes co-expressed with the factor in samples of this tissue

Co-expressed genes (300):
MZB1, IGKV4-1, CD79A, IGLV2-11, IGKV1-5, IGHJ5, IGKV3-20, IGLV1-51, IGHV4-61, IGLV3-21, IGHJ4, IGLC2, IGHG3, IGKV2-30, IGHV1-3, IGHV3-30, IGLV3-19, IGHV3-33, NCF1C, IGHV1-69-2, IGHV1-18, FCRL5, IGLV2-14, IGLV2-8, FGD2,
ZC3H12D, IGHV3-23, IGHV5-51, IGHG2, IGHG1, IGLL5, IGKV3-15, IGKV1-33, IGKV3-11, IGKV1-16, IGHV4-59, JAK3, NCF1, CH17-224D4.2, IGHV3-15, CH17-60O17.5, IGHJ3, LILRB4, IGHV3-48, IGKV1-6, IGHV3-21, IGKV2-28, IGKV1D-39, WAS, IGHV1-2,
IGKV1-27, IGHM, IGHV4-31, ARHGAP4, IGLV3-9, APOBR, SEMA4A, IGHV3-7, IGLC3, IGHV3-66, RILPL2, DOK3, NCF1B, IGLV1-47, CD37, IGHV3-11, C15orf40, IGHV3-41, SPI1, IGHJ3P, IGKV5-2, ZBP1, IGHV3-13, GPR132, IGLJ3,
FMNL1, C1QC, ITGAX, IGKV1-17, SLC15A3, FCAR, IGLV3-1, IGHA1, IGHJ1, IGLV3-27, LILRB2, SLC11A1, NFAM1, IGHV3-53, TNK2, IL12RB1, POU2F2, IGLV6-57, OSCAR, RTP5, MEI1, IGLC1, IGHG4, LAIR1, HK3,
CLEC4E, IGHJ2, CCDC88B, CH17-60O17.7, IGLV7-43, IGLV8-61, PRAM1, WDFY4, CD27, HCK, IGHA2, IGKC, LRRC25, IGHJ2P, AKNA, LILRB3, IFI30, CYTH4, DERL3, IGHV6-1, PLA2G2D, MEFV, LINC02898, C5AR1, IGLV10-54,
IGKJ5, IGKV1-12, IGHV4-4, IGHV1-24, MMP25, IGHV4-34, PDCD1, RP11-1166P10.8, OR2B11, IGHV3-43, NLRP3, MMP9, IL4I1, CEACAM4, HLA-DQA1, CH17-262H11.1, IGKV1D-13, IGHV3-72, IGLJ2, CD5, CA1, AGAP2, IGKV2D-29, IGHV4-39, IGKV2-24,
CTLA4, IGHJ6, IGLV1-40, DEFA1, IGHV3-35, ITGAM, KCNV1, LTF, DEFA3, NLRP12, KLF2, PGLYRP1, NCF4, RP11-192H23.4, IGHV3-71, GMIP, CXCR3, DEFA4, IGHV3-47, MX2, BCL11B, DEFA1B, CTSG, ELANE, AZU1,
RELT, LIMD2, CCDC122, PTAFR, PRRT4, CEBPE, PRTN3, AC079753.4, RETN, TRAC, RASGRP4, C1QA, CD83, GPR84, TRPM2, SIRPB1, OSM, VAV1, MLNR, SLC38A9, BPI, IGHV3-20, JCHAIN, MPO, CIITA,
MTCYBP22, ATP2A3, IGHV3-54, IL1R2, AC233755.1, RGS19, C1QB, FBXL14, FAM157A, MEF2B, FGF13, IGLV1-44, LAG3, RP11-749H20.3, IGHV3OR16-9, NFKBID, PLCB2, MMP8, FBXO46, LDHAL6CP, TTC34, IGLV4-60, STK33, CSF2RB, INTU,
KCNJ6, IGLV4-69, OTUD1, HTN1, RAB44, IL1B, RELB, RASGRP2, HSPA7, MTRFR, IGLV3-25, SF3A2, NIBAN3, FPR1, EGR4, CSF1R, MCF2L2, SERPINB10, IGHV2OR16-5, IGHV3-75, AP002962.1, ADGRE2, ZC3H11D, CH17-212P11.4, RGR,
IGKV2D-30, AL023806.1, LCP2, IGHV2-5, HTR3E, ABCA13, SLC43A2, IGHV3-74, TMC2, RGMA, IGHV3OR15-7, HELB, AC008072.1, PEAK3, GLB1L3, CLEC2D, IL17RA, RIN3, ARRB2, CCR2, PLEKHO2, NTNG2, POTEC, TNFRSF13B, FCRL1,
IGHV4-28, MAP1S, BORCS8, IRS2, LAPTM5, IGKV1-37, GADL1, CSF3R, IGHV3-76, CYB5R5, SLC9A4, IGLV3-6, NOPCHAP1, CYP46A1, IGHVII-60-1, ZNF471, UNC80, PSMB9, LLNLF-173C4.2, IGHV3-25, CD68, CCL3L3, IGHV7-40, NCF2, METTL21A

Transcription factor: POU2AF1 (POU class 2 homeobox associating factor 1)
